Organism: Mus musculus
Source: Alliance of Genome Resources disease annotations
Evidence codes: IEA electronic annotation

Associated genes (1):
- Nr2e3 (nuclear receptor subfamily 2, group E, member 3): implicated via orthology, IEA based on NR2E3 (Hsa)

Disease: enhanced S-cone syndrome 1
A retinal disease that is characterized by increased sensitivity to blue light; perception of blue light is mediated by what is normally the least populous cone photoreceptor subtype, the S (short wavelength, blue) cones and suffer visual loss, with night blindness occurring from early in life, varying degrees of L (long, red)- and M (middle, green)-cone vision, and retinal degeneration that has material basis in homozygous or compound heterozygous mutation in the nuclear receptor gene NR2E3 on chromosome 15q23.
Identifier: DOID:0061231
Synonyms: ESCS1
Parent terms: is a enhanced S-cone syndrome
